# PMC9538974-JCB 202111137 TableS3.xlsx-AD16 EX527 Up Genes GO BP-Unnamed 118

Organism: Homo sapiens
Source: Enrichr library Rummagene signatures
Set type: gene sets mined from supplementary tables of open-access papers
Resource: https://rummagene.com/

Labelled up (19):
- GDF11 (growth differentiation factor 11)
- DACT1 (dishevelled binding antagonist of beta catenin 1)
- APBA1 (amyloid beta precursor protein binding family A member 1)
- PLA2G15 (phospholipase A2 group XV)
- CTNS (cystinosin, lysosomal cystine transporter)
- STARD10 (StAR related lipid transfer domain containing 10)
- ATP6V1C1 (ATPase H+ transporting V1 subunit C1)
- MAP1A (microtubule associated protein 1A)
- ABL2 (ABL proto-oncogene 2, non-receptor tyrosine kinase)
- MINAR1 (membrane integral NOTCH2 associated receptor 1)
- SASH1 (SAM and SH3 domain containing 1)
- PCLO (piccolo presynaptic cytomatrix protein)
- CARD9 (caspase recruitment domain family member 9)
- GSDME (gasdermin E)
- TACC1 (transforming acidic coiled-coil containing protein 1)
- ARHGAP26 (Rho GTPase activating protein 26)
- AKT3 (AKT serine/threonine kinase 3)
- THRB (thyroid hormone receptor beta)
- ANKRD27 (ankyrin repeat domain 27)

Study: PMC9538974
